Organism: Canis lupus familiaris
Source: Gene Ontology annotations
Aspect: biological process
Evidence codes: IEA electronic annotation

Genes annotated directly: involved in, IEA (4):
MYOCD, ARRB2, GSK3B, TGFB1

Further genes annotated to more specific terms (1):
- BMP4 (bone morphogenetic protein 4)

GO term: positive regulation of cardiac muscle cell differentiation
Any process that activates or increases the frequency, rate or extent of cardiac muscle cell differentiation.
Identifier: GO:2000727
Synonyms: positive regulation of cardiomyocyte differentiation
Parent terms: is a positive regulation of striated muscle cell differentiation; is a positive regulation of cardiocyte differentiation; is a regulation of cardiac muscle cell differentiation
Regulates: positively regulates cardiac muscle cell differentiation
Child terms with annotated genes: positive regulation of cardiac muscle fiber development (1)
